Organism: Rattus norvegicus
Source: Gene Ontology annotations
Aspect: biological process
Evidence codes: ISO sequence orthology

Genes annotated directly (2):
- Polr1b (RNA polymerase I subunit B): acts upstream of or within, ISO
- Emg1 (EMG1 N1-specific pseudouridine methyltransferase): acts upstream of or within, ISO

GO term: nucleologenesis
A cellular process that results in the biosynthesis of constituent macromolecules, assembly, and arrangement of constituent parts of a nucleolus, a small, dense body one or more of which are present in the nucleus of eukaryotic cells.
Identifier: GO:0017126
Synonyms: nucleolus biogenesis
Parent terms: is a nucleolus organization; is a cellular component biogenesis
